Organism: Drosophila melanogaster
Source: ChIP-Atlas target genes
Method: ChIP-seq peaks within 1 kb of the transcription start site, averaged over public experiments; at most 1,000 genes are listed

Genes ranked by mean peak score (1000):
ORY, unc-5, MYPT-75D, lbe, Jupiter, CG11629, cpo, bun, nub, sob, Trf2, pnr, elB, pdm2, Eip74EF, Ntan1, sc, dome, Ubqn, Hsp110, Glyp, CG4259, CG14830, GstE12, shot,
apt, Cad86C, Ten-m, tio, bark, srp, Gsc, Nadk1a, Pde8, Myc, Ten-a, CG1806, stv, Mob2, caps, CG13917, CG12730, CG1146, Nost, Hr3, Hdc, Cad96Ca, CG13654, mura, RnpS1,
KP78b, KP78a, noc, tal-AA, tal-3A, tal-2A, tal-1A, jbug, CG8034, wor, eIF1A, Vps39, Ptp10D, ps, Ugt302C1, mgl, lbl, geko, ftz-f1, Fatp3, Gyf, CG17786, Con, scb, CG13506,
dar1, Ptx1, comm, dnc, CG3939, Glut1, Rac2, ush, Cph, Dscam1, pdm3, Ziz, RpL7-like, JhI-21, CG34164, CG4267, osa, tsh, btd, NFAT, shn, tkv, trol, Hsp70Ba, sgll,
CG2993, Src42A, 18w, CG9932, fray, CG7694, a, Mrp4, E5, aralar1, MFS10, Sod3, Larp4B, Naprt, TER94, CG3961, brk, MP1, fz, Cnx14D, Snoo, CG7231, Msp300, zormin, sesB,
Chsy, wit, CG7884, Pp2B-14D, smp-30, jvl, Dsp1, CG9921, beta-PheRS, CG10660, D, disco, melt, IP3K1, Dfd, bbg, cnc, l(3)80Fg, scyl, Mettl3, KrT95D, Spn42Da, Gdap2, eIF4E1, Pvf1,
tutl, Tsp42Ee, Tsp42Ed, shep, grp, RhoGAP18B, CG31559, CG42673, tai, sd, LpR1, CG11883, Rab35, sgg, mub, Lac, pum, Hers, CG6656, CG4733, pnt, ds, Hnf4, fng, Dll,
rdx, whd, CG43341, Lpin, inv, Shrm, Ste12DOR, CG6287, Nt5b, dve, Glut4EF, kz, fs(1)K10, comm2, Cyt-c-d, CG31808, CG14253, eyg, CG14223, CG5151, Sfp26Ad, Gpdh1, Tsp42Ef, Pdk1, fus,
Thor, disco-r, Tom, Rgl, Hsp70Bc, CG12290, CG31998, rhea, RhoL, corto, tun, CG8249, CG42258, RhoGEF64C, CG43366, crb, trh, Oatp74D, CG6333, M7BP, lola, jim, Vha55, Snx3, dan,
CG43051, mRpS26, CG13698, trbl, CG7778, ktub, Tlk, Best1, sm, gem, spoon, Treh, CG13252, sas, THADA, Svil, CG4374, ck, CG33679, Toll-7, CG32115, GstS1, dnr1, SNF4Agamma, oc,
Hsp70Bbb, mRpL13, Reg-5, CG10602, RhoGEF2, mor, Hel89B, jar, Tmhs, Aprt, Elp6, danr, Dic1, PGRP-LE, Men, CG31522, Sap130, Atg1, ovo, CrebA, ttk, Gyc76C, CG42637, CG13907, tmod,
Sar1, zfh2, Abl, CG31729, olf413, CG17834, en, Traf4, Fmr1, put, lz, c11.1, bru2, tna, CG10211, mam, rtv, Dlic, wrd, ATP8B, esg, vap, Phf7, CG9577, CG12698,
Pkn, Myo10A, dlg1, by, Atf3, Rho1, Adk3, Parg, Mnt, foxo, ec, Mmp2, CG13676, raw, spri, AdamTS-A, FER, l(1)G0469, Prp16, mtgo, CG1090, Ssdp, CG7985, bi, CG34398,
Ddr, CG31743, Blimp-1, dsx, cindr, tapas, Pdp1, CG9171, tacc, Rcd2, unc-4, omd, flfl, yuri, salr, hng3, msi, CG9776, CG14645, Btk, E23, Poxm, rpr, mtd, Scsalpha2,
GEFmeso, Dys, CG42697, eEF1alpha1, ERp60, egr, cu, CG18577, Galphai, Der-1, RNASEK, CG13631, chrb, sbb, par-1, tara, raskol, beta-Man, Chc, RabGGTa, CG8306, wun, larp, Cht2, CG8001,
Zasp52, cora, mamo, InR, vlc, kn, BTBD9, Atg8a, pico, Nup205, rau, puc, RpL38, stwl, CG3919, wnd, l(3)neo38, Hsp70Ab, Hsp70Aa, CG2059, CG1677, Eip75B, sca, Hsp70Bb, CG5953,
grh, Tdg, Pur-alpha, CG12581, Hr39, CG31626, CG6006, stl, HmgD, CycB, Rab26, Pc, CG32264, cana, retm, frj, Ip6k, L, px, CG7326, Dora, CG17124, CG32795, Pka-R2, CG12128,
CG18507, ro, Tet, T48, RpL30, mol, bdg, CG46319, Ser, CG46321, CG31121, CG11069, yin, RpL23, Gfat1, CG2930, CG13531, hts, Lim1, CalpA, Rtnl1, CG42674, smid, SMSr, GstE11,
Zip102B, Rnf11, grn, Mekk1, Mbs, Diap1, bnl, dbo, RhoGAPp190, DCP2, mrj, CG42709, vri, CrebB, Meltrin, Moe, be, dally, cher, CG17544, ppk29, eEF5, CG31145, mts, Rack1,
Cyp6v1, ctrip, CG31038, fwe, wake, mwh, LysB, pk, dysf, CG12828, lectin-22C, Su(dx), knrl, Syn, CG12814, ptc, CG4293, Appl, coro, imd, Dp1, mei-P26, RanBPM, tx, bab2,
glob1, RpL23A, gish, Trp1, mars, orion, kni, drk, salm, CAHbeta, fog, Xrp1, lace, fz2, Notum, Sema1a, CG6424, CG46315, dbr, CG30089, CG34033, CG1648, caup, anne, lap,
CG10055, Crk, Mfe2, SLO2, Prx6c, how, tefu, Hsc70-4, btsz, Vha68-2, nrv1, RhoGAP19D, CG1812, UbcE2H, CG12986, Tret1-1, RIOK2, GlnRS, Wdr62, CG1998, IntS6, CycE, Rtel1, 14-3-3zeta, sdk,
Bcat, trn, Fkbp14, CG46395, mbl, Set2, CG1907, Indy, dsx-c73A, CG40228, RpL15, CG17683, RpL18A, MESR4, Kank, moody, Rad23, Ets98B, CG3164, alpha-Est10, sns, mthl5, capu, Galphao, CG12895,
Cul5, Bicra, Reph, Abd-B, hdly, mud, dpp, tfc, PlexB, Cka, betaTub97EF, REPTOR, Hsp22, CG4456, rgn, RpS3A, Klp10A, CDK2AP1, CG2604, CG8420, CG14664, mab-21, CG42748, CG10936, CG5674,
Scr, Syp, LpR2, CG13875, PolQ, CG14450, CG11367, CG32369, skd, dlt, alpha-Spec, Psc, Cdc37, sr, qsm, Phs, dl, Rift, ckn, Spn42De, CG32645, mspo, svp, Spn43Aa, rn,
EndoU, CG43658, loco, dmpd, Arl4, apolpp, Zyx, CG44838, CG7841, CG46388, wbl, sqz, fs(1)h, E(spl)m7-HLH, Dpm3, fru, Fbxl7, tnc, Samuel, CG33144, sqd, bves, Stt3A, vvl, Ubc6,
trbd, dmt, eIF2A, Su(z)2, Fer2LCH, Fer1HCH, ND-20, Plp, Or71a, Ire1, CG3638, Mrm2, exp, spi, Amun, CG8677, kdn, Mcr, Bsg, prage, Pvf2, Pcif1, Doc2, Gasp, mtTFB1,
Ccdc56, CG32137, CG12708, CG11658, ix, CG12384, Pgk, CG31176, Bacc, glec, Pino, blot, CG10365, CG10232, C3G, Alh, CG6073, CG34130, wech, toy, CG5946, Tsp42Ea, Nek2, CG30159, Targ2,
Targ1, CG10512, Pgant8, CG7579, CG6966, CG7408, E2f1, for, PhKgamma, ACC, Tollo, Ptp99A, cic, mys, RpL10, pan, CG42671, PKD, milt, Gbs-70E, Ptpmeg2, Mapmodulin, Hex-A, mirr, mas,
CSN3, CG11456, Akap200, cib, inc, CG14795, CG11034, ced-6, RpL3, CG6693, sima, Tfb1, Arc2, bs, ogre, eRF1, Gpo1, CG9356, CG8135, BBIP1, Ace, Dh44-R2, CG46306, CG4496, CG13004,
Myo31DF, CG6094, siz, Tl, Osi8, CG7381, CG3548, ATPsynF, CG5676, mthl1, mRpL3, SNRPG, Graf, Chpf, Ppa, atl, Wsck, knk, spz3, soti, MAN1, Chi, Dad, CenG1A, CG10543,
C15, step, CG6739, CG12713, Orai, kay, Spred, Rbbp5, kis, ara, CG10005, CG2865, Dysb, Sb, Irk1, Ctps, CG46310, CG45071, Eip78C, CG3655, rols, lawc, Snp, CG13501, trx,
CG6195, CG31220, CAP, kek5, Rala, Eip63E, Fhos, CG5191, CG18011, mlt, smg, MCU, CG5087, CG9175, CG1416, PH4alphaEFB, CG1927, Atg13, brat, emc, pnut, lilli, bin3, Lam, Hel25E,
Aatf, sea, Tpst, CG46311, Inx2, CG9399, vib, metro, CG13228, CG13218, Dyrk3, Cadps, CG17528, Best2, mIF2, CG34265, NTPase, Cdc27, CG12964, HDAC6, CG9114, ZnT41F, Sec24CD, grnd, CG10283,
waw, ct, bbx, neur, myo, ey, Mef2, Gadd45, so, lbm, fy, emb, Snx27, mip40, Tab2, BNIP3, elav, Vsx2, rdgA, CG43255, para, klu, sktl, insc, fry,
CG16717, Inx3, Top2, CG10026, jagn, eIF3l, Nrx-IV, Fen1, Dek, Dr, Tm1, CG45218, ova, mld, eEF1delta, Atpalpha, rg, mei-W68, CG15465, Hipk, Cypl, Gprk1, CHES-1-like, l(3)psg2, Sema5c,
CG13204, mrt, CG31140, NetA, CG3764, vari, Sfxn1-3, CG5056, SoxN, Rbp9, Dhit, fbp, CG33170, CG33169, CG13168, RhoGAP71E, Prosalpha6, Npc1a, CG7656, snRNP-U1-C, gukh, lobo, Lk6, CG4612, Brca2,
Socs36E, MFS3, CG17681, hbs, pho, alph, Snap24, CG8478, CG31041, Iyd, CG46439, CG33947, N, numb, CG6163, kel, G9a, CG3038, rt, Sgsh, Bx, RapGAP1, RpS30, RpL5, CG17490,
sws, Ude, EcR, snu, Sgt1, CG11791, mtSSB, Yeti, CG7102, Sam-S, CG9643, dpy, da, cwo, RN-tre, Pif1B, Pif1A, D19B, CG43293, PCB, CG33465, rudhira, CG2224, CDase, lds,
Unc-115a, CG10445, Mkp3, scrib, plum, nxf4, nemy, His4r, Men-b, CG6051, CG46385, pot, Usp15-31, CG2641, hth, NUCB1, Pomp, GluProRS, GstE3, Acsl, CG7900, CG13096, jing, mahe, CG9547

Factor: ey (eyeless)
